PMC7897682-Table 4.xlsx-S4F- CD4 T Cell Up-Unnamed 2
Homo sapiens, Enrichr library Rummagene signatures

Study: PMC7897682
Set type: gene sets mined from supplementary tables of open-access papers
Resource: https://rummagene.com/

Labelled up (11):
- ORM2 (orosomucoid 2)
- ECE1 (endothelin converting enzyme 1)
- CNP (2',3'-cyclic nucleotide 3' phosphodiesterase)
- XRCC5 (X-ray repair cross complementing 5)
- TMEM123 (transmembrane protein 123)
- IL1RN (interleukin 1 receptor antagonist)
- GPR171 (G protein-coupled receptor 171)
- BST2 (bone marrow stromal cell antigen 2)
- PKP1 (plakophilin 1)
- KCNA3 (potassium voltage-gated channel subfamily A member 3)
- ORM1 (orosomucoid 1)
